Drosophila lowei: curated Gene Ontology annotations
Source: UniProt-GOA
Evidence codes: ISS sequence or structural similarity

mitochondrial inner membrane (cellular component, GO:0005743)
- mt:CoII (Cytochrome c oxidase subunit 2): located in, ISS

cytochrome-c oxidase activity (molecular function, GO:0004129)
- mt:CoII: enables, ISS
